Organism: Homo sapiens
Source: UniBind robust binding sites (part 3 of 11)
Method: ChIP-seq peaks with a well-placed motif match, within 1000 bases of a transcription start site; from most of the collection's experiments

Genes with a site, most supported first, continued:
ABITRAM, CTNNAL1, SNX30, PRPF4, CDC26, LHX6, RPL12, SLC25A25, LOC128092248, ENSG00000289000, RAPGEF1, SLC2A6, FBXW5, C8G, TOR4A, NRARP, ENSG00000282840, MSL3, RBBP7, RPGR, KRABD4, PIM2, PPP1R3F, CLCN5, TRMT2B,
BEX4, DNAAF6, NUP62CL, TMEM164, ALG13, NKRF, ENSG00000289864, RNF113A, NDUFA1, STAG2, ENSG00000232412, PABIR2, ATP11C, FMR1-AS1, ENSG00000274086, TREX2, HAUS7, NAA10, HCFC1, UBL4A, NOC2L, PLEKHN1, SSU72, SSU72-AS1, PEX10,
ARHGEF16, NPHP4, TMEM201, UBR4, EMC1-AS1, HP1BP3, LINC02596, E2F2, ENSG00000289835, GALE, AUNIP, AL033528.2, ENSG00000289291, SRSF4, C1orf216, MIR6732, POU3F1, MIR3659HG, SMAP2, ENSG00000272145, ENSG00000287587, ELOVL1, ENSG00000288772, PTPRF, UROD,
HPDL, TOE1, MUTYH, PRDX1, NASP, ENSG00000289407, NRDC, ZYG11A, DHCR24, ENSG00000233203, AC096536.2, LOC101926907, USP1, GNG12-AS1, ACADM, ENSG00000230863, C1orf52, ZNF326, ENSG00000228175, LINC02609, ENSG00000225446, DNTTIP2, GCLM, TLCD4, WDR47,
RSBN1, AL137856.1, DCLRE1B, AP4B1, SNX27, IL6R, EFNA1, LRRC71, RABGAP1L-DT, ENSG00000230124, GLUL, LINC01686, DENND1B, TMEM9, MDM4, RCOR3, TRAF5, AC092803.1, AC092803.4, KCTD3, BPNT1, TAF1A, TAF1A-AS1, TP53BP2, ENSG00000288999,
ENAH, CCSAP, RBM34, ENSG00000289114, ENSG00000229291, CHML, OPN3, AL133390.1, SMYD3, LARP4B, IL15RA, CDNF, HSPA14, MSANTD7, NMT2, SVIL-AS1, LOC105376473, ZNF438, EPC1-AS1, ZNF37BP, ZNF32, ZNF22-AS1, ZNF22, ZNF488, ARHGAP22,
CTNNA3, RUFY2, LRRC20, SGPL1, ENSG00000289738, ENSG00000289592, DNAJB12, PRXL2A, BMPR1A, AC067750.1, CPEB3, SLC35G1, TCTN3, PIK3AP1, MARVELD1, R3HCC1L, AC010789.2, SLC68A1, BORCS7, ENSG00000270316, AL358790.1, CASP7, ABLIM1, INPP5F, PLEKHA1,
FAM24B, C10orf88B, ABRAXAS2, AL731577.2, ENSG00000289280, AL157888.1, AP2A2, PPFIBP2, TMEM41B, BTBD10, AC021269.3, PIK3C2A, TSG101, ENSG00000289499, ENSG00000270607, RCN1, EIF3M, CSTF3, CSTF3-DT, HIPK3, CAT, PDHX, APIP, LDLRAD3, PTPMT1,
AP000781.1, CPSF7, SDHAF2, ENSG00000256591, LINC02733, GANAB, SF1, MEN1, NEAT1, ENSG00000278144, ENSG00000290057, YIF1A, SLC29A2, AP001107.5, RBM14, RBM14-RBM4, LRFN4, CDK2AP2, ENSG00000289343, ACY3, ENSG00000255236, CCND1, AP000879.2, FAM86C1P, ENSG00000291186,
LIPT2, LIPT2-AS1, TSKU, TSKU-AS1, AQP11, CCDC82, JRKL, BIRC3, DCUN1D5, EXPH5, FDX1, TTC12, TTC12-DT, ENSG00000235910, HYOU1, PUS3, DCPS, TIRAP-AS1, CRACR2A, ENSG00000283138, TIGAR, ENSG00000272921, LTBR, MLF2, LPCAT3,
RIMKLB, APOLD1, EPS8, RECQL, GOLT1B, ETNK1, ETNK1-DT, BCAT1, ENSG00000255921, AC022509.3, KLHL42, MANSC4, DENND5B, YARS2, AC087588.3, SLC38A2-AS1, PFKM, TUBA1B, RARG, TARBP2, AC023509.3, MYL6, MYL6B-AS1, INHBE, MBD6,
PIP4K2C, PPM1H, AC135279.4, HMGA2, CPM, THAP2, E2F7, RLIG1, TMPO, TMPO-AS1, PARPBP, TXNRD1, CKAP4, TMEM263, PRDM4, PPP1CC, MED13L, TESC, ENSG00000258285, WSB2, BICDL1, NRAV, LINC01089, DENR, OGFOD2,
ENSG00000256028, SCARB1, UBC, ENSG00000279283, NOC4L, DDX51, CRYL1, IL17D, AL161772.1, SACS, LINC00327, AL139383.1, SPART-AS1, SPART, DGKH, LRCH1, TRIM13, MIR3613, WDFY2, ALG11, VPS36, TDRD3, KLF5, SLAIN1, MIR3665,
SPRY2, UGGT2, PCCA, ENSG00000274605, IRS2, AL162497.1, TOX4, RAB2B, TRAJ7, CHMP4A, ENSG00000254692, ARHGAP5, PNN, PNN-AS1, MIS18BP1, RN7SL1, KLHDC2, RN7SL3, VCPKMT, PYGL, ERO1A, CNIH1, KTN1, KTN1-AS1, PLEKHG3,
FNTB, BBOF1, ENTPD5, ALDH6A1, LIN52, TGFB3, PTPN21, AL162171.1, YY1, ZNF839, ENSG00000279495, EMC4, SPRED1, GPR176, GPR176-DT, BAHD1, RAD51, RAD51-AS1, GCHFR, DLL4, RPAP1, TUBGCP4, ZSCAN29, DUT, DUT-AS1,
SHC4, LINC03065, VPS13C, ENSG00000259251, RPL4, SMAD6, CELF6, ENSG00000273025, SCAMP2, MTHFS, AC015871.7, TLNRD1, CPEB1, CPEB1-AS1, WDR73, AKAP13, MIR7706, TICRR, ZNF710, BLM, CRTC3-AS1, FAM169BP, METRN, TBL3, ENSG00000277602,
CCNF, ENSG00000289281, HCFC1R1, THOC6, MMP25, LOC124903629, OR1F1, ENSG00000263212, LINC01569, ZNF500, METTL22, CARHSP1, TXNDC11, MIR193BHG, NTAN1, SMG1P3, PDZD9, NDUFAB1, ATXN2L, TUFM, NFATC2IP, ENSG00000279583, SLC7A5P1, ENSG00000288632, KCTD13,
FBRS, ZNF668, ENSG00000260031, RSPRY1, PSME3IP1, DYNC1LI2, DYNC1LI2-DT, NAE1, CIAO2B, CBFB, TRADD, FBXL8, ATP6V0D1, ATP6V0D1-DT, ACD, PARD6A, HAS3, NQO1, NQO1-DT, IL34, ZNF19, ENSG00000291051, CMC2, CENPN, ENSG00000286221,
MLYCD, HSDL1, DNAAF1, KLHL36, KIAA0513, ENSG00000289551, ACSF3, SPATA33, VPS9D1, FANCA, URAHP, TLCD3A, YWHAE, MIR212, MIR132, CYB5D2, SPAG7, GPS2, KCTD11, SENP3, BORCS6, LINC00324, NDEL1, ENSG00000251537, AC005324.5,
AC104024.4, LLGL1, AC015917.2, SLC46A1, AC010761.6, NEK8, SSH2, EFCAB5, ENSG00000277511, PEX12, SYNRG, AC243585.2, MRPL45, PLEKHH3, VAT1, BRCA1, LSM12, GRN, HEXIM1, AC142472.1, MAPT, HOXB7, UTP18, ENSG00000263096, LPO,
TUBD1, RPS6KB1, BPTF, AC005332.1, MAP2K6, SUMO2, GRB2, SMIM5, H3-3B, TRIM65, AC087289.2, ACOX1, TEN1, TEN1-CDK3, RNF157, TMC6, TEPSIN, RENO1, PCYT2, CCDC57, AC132872.2, RAB40B, ENSG00000289945, FN3KRP, ENSG00000263063,
NDC80, METTL4, MYL12A, AP005329.3, MTCL1, TWSG1, TWSG1-DT, MPPE1, AP001269.4, TUBB6, ESCO1, TTC39C, TTC39C-AS1, PIAS2, KATNAL2, HDHD2, CXXC1, PMAIP1, FBXO15, CYB5A, PTGR3, MADCAM1, GPX4, ATP5F1D, ENSG00000288704,
REXO1, LMNB2, ZNF555, ALKBH7, SLC25A23, AC022146.2, CDC37, MIR1181, DNM2, MIR638, CARM1, LDLR, ZNF653, ENSG00000267477, ZNF627, PKN1, WIZ, TPM4, ABHD8, PGLS, PGLS-DT, MAST3, IFI30, MIR3188, C19orf12,
ENSG00000289030, AC008798.2, KCTD15, GRAMD1A, ENSG00000269303, ENSG00000289845, IGFLR1, U2AF1L4, ENSG00000188223, PSENEN, ENSG00000267120, NFKBID, ENSG00000280194, CAPNS1, LINC00665, ZNF585A, ZNF573, ACTN4, SIRT2, NFKBIB, FBXO17, AC011455.6, AC010605.1, GMFG, SAMD4B,
DLL3, EID2, CCDC97, LOC105372401, RPS19, ARHGEF1, ENSG00000267173, ZNF285, CLASRP, ENSG00000267348, ERCC1, PPM1N, SIX5, NPAS1, PLA2G4C, LMTK3, RPL18, RRAS, ZNF432, AC011468.5, PPP2R1A, ZNF766, ZNF600, ZNF816, ZNF816-ZNF321P,
DNAAF3, LOC124904795, AC006116.9, ZNF542P, ZNF583, ZNF256, ENSG00000252211, AC012313.9, MZF1, EIPR1, SLC66A3, VSNL1, LAPTM4A, ENSG00000223734, ASXL2, OST4, MEMO1, EIF2AK2, CDC42EP3, ATL2, SPTBN1, BCL11A, AHSA2P, ACTR2, ENSG00000273763,
ANTXR1, GFPT1, SNRPG, ADD2, PCGF1, AUP1, HTRA2, KCMF1, ENSG00000290085, VAMP8, TMEM150A, ENSG00000232504, IMMT, AC009309.1, NCAPH, CNNM3, ENSG00000289135, MIR5696, CCDC138, LIMS2, R3HDM1, ZRANB3, LCT-AS1, GRB14, SP3,
GPR155, ENSG00000226853, WIPF1, AGPS, AGPS-DT, PRKRA, NAB1, ANKRD44, ENSG00000225979, BZW1, BZW1-AS1, ICA1L, CYP20A1, ENSG00000289294, PARD3B, BARD1, SNHG31, PECR, TMEM169, XRCC5, ZFAND2B, ATG9A, DNAJB2, CT75, ACSL3,
ENSG00000289018, MSL3P1, AGAP1, RNPEPL1, AL034548.1, CSNK2A1, NSFL1C, ZNF343, ENSG00000256566, IDH3B, ENSG00000228293, SLX4IP, BTBD3, SNRPB2, AL034428.1, ENSG00000279322, ID1, ENSG00000289875, PDRG1, POFUT1, PLAGL2, ENSG00000286311, CHMP4B, ZNF341-AS1, ERGIC3,
RBM39, ENSG00000289872, NORAD, ACTR5, PLCG1, PLCG1-AS1, NCOA3, B4GALT5, GNAS, LAMA5, RPS21, RPS21-DT, MRGBP, GMEB2, MHENCR, CCT8, IFNAR2, GART, SLC5A3, MRPS6, ENSG00000272657, ZBTB21, NDUFV3, LRRC3, LRRC3-DT,
C21orf58, MICAL3, PEX26, AC016027.1, ENSG00000288683, ESS2, CRKL, GNAZ, CHCHD10, MICALL1, JOSD1, LOC124905119, PPP6R2, LMF2, NCAPH2, CHKB, CHKB-DT, ENSG00000223398, GPD1L, GLB1, TMPPE, FBXL2, LOC124909362, CLASP2, PDCD6IP,
PDCD6IP-DT, OXSR1, ULK4, PTPN23, PTPN23-DT, IP6K2, PRKAR2A, PRKAR2A-AS1, SLC25A20, ARIH2, ARIH2OS, KLHDC8B, GMPPB, RBM5, SEMA3B, RPL29, TWF2-DT, TWF2, APPL1, HESX1, DENND6A, DENND6A-DT, TMF1, ROBO1, AC128687.2,
TMEM39A, COX17, EAF2, IQCB1, SEC22A, ASTE1, NEK11, RYK, ESYT3, NMNAT3, PXYLP1, TFDP2, DHX36, GFM1, NMD3, GNB4, RPL29P34, USP13, PSMD2, AC112907.1, TMEM44, ENSG00000229334, FAM43A, RNF168, AC092933.2,
PAK2, MELTF-AS1, RUBCN, FYTTD1, FGFRL1, ASPNAT, FAM193A, FAM86EP, ENSG00000253917, STX18, STX18-AS1, KIAA0232, ENSG00000289201, PGCKA1, UGDH, UGDH-AS1, SMIM14, SMIM14-DT, N4BP2, CRACD, MTHFD2L, AC093677.2, SEPTIN11, ENSG00000289586, CCNI,
ENSG00000289496, CNOT6L, THAP9-AS1, THAP9, ABRAXAS1, HSD17B11, PPA2, CYP2U1, RPL34-DT, RPL34, SEC24B, SEC24B-AS1, AP1AR, ENSG00000260526, AFG2A, NUDT6, INTU, USP38, USP38-DT, OTUD4, SMAD1, PRMT9, RPS3A, SH3D19, TRIM2,
ENSG00000288637, HPF1, SPCS3, ENSG00000289149, SPCS3-AS1, CYP4V2, FLJ38576, ENSG00000248925, PDCD6, PDCD6-AHRR, ROPN1L, ENSG00000250600, DNAH5, TRIO, OXCT1, ENSG00000177738, PAIP1, PLPP1, FCHO2, ENSG00000272081, MEF2C-AS1, MIR2277, ENSG00000250362, ISOC1, IRF1,
PITX1-AS1, HNRNPA0, ENSG00000289267, SNORA74D, PCDHGC3, RELL2, PRELID2, FAXDC2, MRPL22, THG1L, STK10, LOC105377730, STC2, CDHR2, UIMC1, ZFP62, LINC01962, AC008443.4, WRNIP1, AL138831.2, ENSG00000288904, EDN1, PHACTR1, ENSG00000145979, ENSG00000289257,
RNF144B, ENSG00000289447, BTN3A1, H4C11, TUBB, GPANK1, CSNK2B, CLIC1, MSH5, MSH5-SAPCD1, WHR1, DXO, ATF6B, GRM4, ARMC12, ENSG00000232909, CLPSL2, CDKN1A, DINOL, PIM1, KCNK5, RRP36, CDC5L, MCM3, EFHC1,
DST, BAG2, ENSG00000226803, PHIP, AL356776.2, MANEA, MANEA-DT, HDDC2, MYB, LOC124901408, MAP7, MAP7-AS1, HECA, AIG1, EZR, ACAT2, SOD2-OT1, TCP1, PDCD2, INTS1, MAFK, TMEM184A, NUDT1, MRM2, ENSG00000286192,
BRAT1, IQCE, RBAK, RBAK-RBAKDN, ETV1, BZW2, IL6, FAM221A, AC006026.3, ENSG00000227014, PSMA2, MRPL32, ENSG00000256646, POLM, SEC61G, SEC61G-DT, LANCL2, NIPSNAP2, ENSG00000282381, VKORC1L1, CT66, TBL2, PMS2P3, LINC03009, RSBN1L,
APTR, PHTF2, TMEM60, RUNDC3B, CDK6-AS1, SGCE, PEG10, AP4M1, ACHE, PRKRIP1, ORAI2, PNPLA8, TMEM168, ING3, WASL, WASL-DT, NRF1, AC078846.1, CHCHD3, RNU6-92P, STMP1, BRAF, AC010973.1, TMUB1, AGAP3,
ENSG00000239911, PAXIP1, PAXIP1-DT, RNF32, RNF32-DT, DNAJB6, FBXO25, PRAG1, MFHAS1, FAM167A, CTSB, LONRF1, EGR3, R3HCC1, DPYSL2, POFUT3, GPAT4, ENSG00000253133, FNTA, TCEA1, GGH, CSPP1, COPS5, SNX16, LINC02235,
OSGIN2, DECR1, COX6C, AC105328.1, ZHX1, DNAAF11, NDRG1, TRAPPC9, PTP4A3, ASTILCS, SCRIB, ARHGAP39, ENSG00000232104, INCR1, PSIP1, RPS6, RUSC2, SHB, ENSG00000180071, ENSG00000204860, ENSG00000285130, PTAR1, TLE1-DT, NFIL3, IPPK,
FAM120A, FAM120AOS, XPA, ANKS6, PALM2AKAP2, WHRN, ATP6V1G1, DENND1A, GOLGA1, NIBAN2, NAIF1, CERCAM, GLE1, ASS1, AK8, SPACA9, SNAPC4, ENSG00000273066, ENSG00000272679, EDF1, TRAF2, MIR4479, BX255925.4, HCCS, HCCS-DT,
SCML1, SCML2, EIF1AX, RPS6KA3, EIF2S3, PDK3, XK, BCOR, ENSG00000196741, ENSG00000289245, ENSG00000280116, CCDC22, MAGED2, NONO, ERCC6L, CHIC1, MAP2K4P1, CENPI, ARMCX3, TSC22D3, ACSL4, ENSG00000289365, RPL39, LOC107985694, FIRRE,
MBNL3, SLC9A6, HTATSF1, EOLA1, EOLA1-DT, ENSG00000241489, IRAK1, MIR718, FLNA, G6PD, CCNL2, TMEM52, PRKCZ, SKI, CEP104, DFFB, HES2, UBE4B, MAD2L2, EFHD2, SPEN, SPEN-AS1, NBPF1, CROCCP2, IFFO2,
SLC66A1, AKR7A2, CAPZB, KIF17, NIPAL3, XKR8, AL512288.1, IQCC, ENSG00000224066, HPCA, SFPQ, MANEAL, YRDC, C1orf122, LINC02811, PPIH, DMAP1, ERI3, HECTD3, FAAH, TTC39A, SCP2, PARS2, HOOK1, FOXD3,
FOXD3-AS1, MIR6068, PGM1, LEPR, LEPROT, DEPDC1, DEPDC1-AS1, AL353771.1, FUBP1, SAMD13, GNG5, SPATA1, SELENOF, RPL5, TMED5, CCDC18, ABCD3, AC118469.2, DBT, ENSG00000230287, ENSG00000290126, SYPL2, ATXN7L2, MAGI3, RN7SL600P,
POGZ, THEM4, INTS3, ATP8B2, EFNA4, EFNA4-EFNA3, THBS3, ASH1L-AS1, NAXE, BCAN-AS2, METTL25B, ISG20L2, PRCC, UAP1, ENSG00000259788, TMCO1, BLZF1, NME7, FAM20B, LAMC1, TSEN15, CDC73, ZBTB41, ENSG00000290127, ADORA1,
ENSG00000234775, NUAK2, CR2, HHAT, CNIH4, ENSG00000289602, TMEM63A, MAP3K21, GNG4, LYST, EXO1, ENSG00000288723, DESI2, DRC8, PFKP, ENSG00000288755, KIN, ATP5F1C, GATA3-AS1, ENSG00000289395, PTER, PIP4K2A, SVIL, ENSG00000289412, NRP1,
ENSG00000226386, AL392046.1, CCNY, ENSG00000271335, CSGALNACT2, CSGALNACT2-DT, ZFAND4, CSTF2T, ADO, REEP3, ATOH7, VSIR, CAMK2G, ENSG00000272692, AC010997.5, MAT1A, ATAD1, CFL1P1, CEP55, FRAT1, PGAM1, SEMA4G, KAZALD1, LDB1, NFKB2,
PCGF6, XPNPEP1, SHTN1, AC023283.1, RAB11FIP2, CASC2, TACC2, DOCK1, GLRX3, PPP2R2D, TUBGCP2, FUOM, PKP3, LOC124906938, AP006621.1, CRACR2B, TOLLIP, BRSK2, AC090587.2, STK33, SBF2, AMPD3, EIF4G2, ENSG00000254791, ABTB2,
CSTPP1, ARFGAP2, ACP2, LINC02739, RAB3IL1, TUT1, ENSG00000255508, STX5, STX5-DT, TEX54, RASGRP2, ENSG00000269038, TM7SF2, AP003068.1, PACS1, AP006287.2, KLC2, TOP6BL, KMT5B, GAL, CLPB, KCTD14, DLG2, CREBZF, TMEM123-DT,
RAB39A, PAFAH1B2, TMEM25, TTC36-AS1, BCL9L, MIR4492, ENSG00000255121, H2AX, GRAMD1B, GSEC, ETS1, MIR6090, AC004803.1, ERC1, FERRY3, RAD51AP1, P3H3, LRRC23, ENSG00000111671, RPL13P5, FOXJ2, GABARAPL1, BORCS5, LOH12CR2, DUSP16,
CPNE8, TMEM106C, ENSG00000279840, ASIC1, SMARCD1, GPD1, DIP2B, NR4A1, TNS2, IGFBP6, MYG1, MYG1-AS1, PCBP2, HOXC10, ENSG00000251151, ENSG00000273049, B4GALNT1, RASSF3-AS1, RASSF3, LLPH, LLPH-DT, BEST3, RAB3IP, NDUFA12, SLC25A3,
APAF1, TCP11L2, ENSG00000258072, OAS3, HRK, FBXO21, RAB35, RAB35-AS1, TRIAP1, GATC, KDM2B, AC084018.1, B3GNT4, AC027290.1, PITPNM2, IFT88, SPATA13, MTMR6, NUP58, AL590787.1, MTIF3, ENSG00000289827, ENSG00000186184, SLC7A1, STARD13,
NBEA, MTRF1, CCDC122, LACC1, NUDT15, SETDB2, AL137060.3, TBC1D4, IPO5, EFNB2, LIG4, ING1, TTC5, AL356019.1, ACIN1, PABPN1, HEATR5A, HEATR5A-DT, ENSG00000258655, GEMIN2, KLHDC1, SAV1, ENSG00000289866, DDHD1, DDHD1-DT,
AP5M1, EXOC5, CHURC1-FNTB, CHURC1, PALS1, ERH, SUSD6, AC005225.2, PNMA1, MIR4505, AHSA1, VIPAS39, SPTLC2, STON2, EML5, VRK1, ENSG00000289049, PPP2R5C, MOK, TRAF3, CKB, BAG5, ENSG00000289840, ENSG00000258748, ZBTB42,
CLBA1, BTBD6, PACS2, MTA1, MTA1-DT, CYFIP1, FAN1, FMN1, GOLGA8B, MEIS2, RASGRP1, FSIP1, LOC105370941, RPUSD2, CEP152, ENSG00000259700, ONECUT1, PRTG, RFX7, MNS1, MYO1E, TLN2, CSNK1G1, DENND4A, DIS3L,
DIS3L-AS1, SMAD3-AS1, PAQR5, PAQR5-DT, PEAK1, HMG20A, HYKK, LOC128071545, NMB, ZNF592, MESP2, IDH2, SNRPA1, SNRPA1-DT, ENSG00000277142, CAPN15, RHOT2, GFER, ELOB, AC092117.1, AC004233.1, AC004233.2, CREBBP, GLIS2, USP7-AS1,
SNN, CPPED1, MRTFB, RRN3, ENSG00000260735, ARL6IP1, ENSG00000260342, CDR2, NSMCE1, NSMCE1-DT, SGF29, AC020765.2, AC145285.3, MVP, ENSG00000247735, DOC2A, YPEL3, YPEL3-DT, MAPK3, SETD1A, AC135048.3, VKORC1, ENSG00000255439, RUSF1, RUSF1-DT,
NETO2, ENSG00000260281, N4BP1, ENSG00000289119, AKTIP, CCDC102A, TK2, CKLF, CKLF-CMTM1, B3GNT9, SLC9A5, THAP11, AC020978.4, ZFP1, AC025287.2, KARS1, ENSG00000166848, HSBP1, CDH13-AS2, ENSG00000288849, OSGIN1, MIR5093, C16orf95, C16orf95-DT, ZCCHC14,
KLHDC4, CHMP1A, SPIRE2, CENPBD1P, AFG3L1P, PAFAH1B1, RAP1GAP2, TRPV3, ZZEF1, CXCL16, PIMREG, LOC122526780, MED31, C17orf100, PHF23, FXR2, ALOXE3, CFAP52, UBB, ZNF624, AC098850.2, NT5M, ALDH3A2, SPECC1, KCNJ12,
LINC02693, ENSG00000279532, BLTP2, SUPT6H, SDF2, AC010761.2, NSRP1, AC104984.2, hsa-mir-423, MIR423, MIR3184, NF1, MIR4733, RHOT1, TADA2A, ENSG00000289110, WIPF2, ETV4, UBE2Z, ENSG00000248278, DLX4, ACSF2, CACNA1G, DGKE, C17orf67,
SCPEP1, LOC124904154, TRIM37, LOC124904039, RGS9, CEP112, AC005332.4, ENSG00000290793, ABCA5, GPRC5C, MIR3678, TSEN54, RHBDF2, MGAT5B, SOCS3, SOCS3-DT, C1QTNF1, BAHCC1, CENPX, LRRC45, DLGAP1-AS6, ZBTB14, RALBP1, ENSG00000266955, ENSG00000266969,
AC011731.1, RIOK3, NPC1, B4GALT6, AC017100.1, MRO, ELAC1, ENSG00000267699, VPS4B, TIMM21, TSHZ1, ZNF516-DT, MBP, CDC34, ABCA7, ADAT3, SCAMP4, IZUMO4, MOB3A, ZNF554, FZR1, DPP9, CLPP, AC011491.3, ARHGEF18,
PEX11G, PNPLA6, ZNF558, MBD3L1, AC008734.2, ZNF559, ZNF559-ZNF177, FBXL12, SHFL, PPAN, PPAN-P2RY11, PRDX2, THSD8, MRI1, IL27RA, AC022098.2, TECR, MIR639, MED26, ENSG00000141979, DPY19L3, DPY19L3-DT, LIN37, DPF1, TSLIG3C,
ENSG00000268510, AC011445.2, ZNF546, AKT2, ERF, PVR, EML2, QPCTL, SNRPD2, ZNF114, ENSG00000268186, CA11, DKKL1, LOC137778871, EPS8L1, BRSK1, ZBTB45, ADCY3, SELENOI, CLIP4, DPY30, ENSG00000288937, SPAST, FEZ2, HNRNPLL,
SOS1, MAP4K3, MAP4K3-DT, KCNG3, CIMIP6, FANCL, AC007250.1, EHBP1, VPS54, AC012368.1, LGALSL, ENSG00000223935, SERTAD2, LINC02245, ATP6V1B1-AS1, CYP26B1, RAB11FIP5, AC010913.1, DGUOK, SUCLG1, ENSG00000289076, PARTICL, ZNF2, ENSG00000289685, DUSP2,
ANKRD39, ACTR1B, TXNDC9, TBC1D8, TBC1D8-AS1, CNOT11, MAP4K4, LIMS1, GCC2-AS1, CHCHD5, SLC35F5, RALB, POLR2D, MMADHC, MMADHC-DT, RBM43, PSMD14-DT, AC019197.1, FASTKD1, ENSG00000234350, ERICH2, CYBRD1, MAP3K20, AC074286.1, PJVK,
SPATS2L, FASTKD2, MDH1B, IDH1, ARPC2, TMBIM1, CTDSP1, RETREG2, ANKZF1, IRS1, AC010735.2, TRIP12, FBXO36, NPPC, ENSG00000237126, ERFE, C20orf96, MRPS26, LZTS3, ENSG00000289183, SMOX, PRNP, GPCPD1, SEL1L2, MACROD2,
ABHD12, ENSG00000226465, GSS, MTCL2, BLCAP, AL109614.1, AL118522.1, SYS1, SYS1-DBNDD2, ZFP64, ZNF217, FAM217B, PPP1R3D, ARFRP1, ZGPAT, ENSG00000273154, ZNF512B, OPRL1, RGS19, USP25, C21orf91, IFNAR2-IL10RB, DOP1B, GET1-SH3BGR, MIR6070,
ENSG00000182912, ADARB1, PCNT, CECR2, SLC25A1, XBP1, Z93930.2, AP1B1, ENSG00000290778, NIPSNAP1, MTFP1, DUSP18, TOM1, AL008635.1, RASD2, MYH9, POLR2F, C22orf23, SUN2, ENSG00000261202, WBP2NL, RTL6, ZBED4, MOV10L1, TRABD-AS1,
SELENOO, SETD5, EMC3, ENSG00000291224, TAMM41, EXOG, TCAIM, AC104187.1, NBEAL2, DHX30, CDC25A, ENSG00000164053, AC134772.1, P4HTM, MIR191, HYAL3, NAA80, MANF, ENSG00000288988, PPM1M, NT5DC2, DCP1A, IL17RD, FHIT, THOC7,
SUCLG2, SUCLG2-DT, LINC00870, AC108693.2, IGSF11, ARHGAP31-AS1, PARP9, DTX3L, ZNF148, ENSG00000289324, LINC02614, FAM86JP, AC092903.2, TXNRD3, RNF7, ENSG00000285558, GK5, PLS1, HPS3, ENSG00000240875, LEKR1, IL12A, ENSG00000260572, PLD1, ACTL6A,
IGF2BP2, TRA2B, EIF4A2, AC112907.3, RPL39L, ENSG00000231770, ENSG00000290762, PIGX, CEP19, AC128709.1, CTBP1, FAM53A, ZFYVE28, RGS12, JAKMIP1, C4orf50, JAKMIP1-DT, TAPT1, NCAPG, DCAF16, STIM2, STIM2-AS1, PDS5A, ENSG00000205794, AC104066.4,
FRAS1, RASGEF1B, HPSE, C4orf36, AFF1, PPM1K, PPM1K-DT, LEF1-AS1, NEUROG2-AS1, ZGRF1, LARP7, SCLT1, C4orf33, SCOC, CLGN, FBXW7, MIR4453HG, MIR4453, MND1, C4orf46, NEIL3, CLPTM1L, ENSG00000286388, RAI14, AC025754.1,
ENSG00000248668, MRPS30, GPBP1, ERCC8, NDUFAF2, ENSG00000248884, LOC340090, FOXD1, ERAP1, DMXL1, ENSG00000249494, SIL1, NRG2, MIR6831, HARS2, HARS1, ARAP3, ENSG00000289478, NR3C1, KCTD16, ABLIM3, SLC26A2, CLINT1, C1QTNF2, SLU7,
GRK6, DBN1, ZNF354B, RUFY1, TBC1D9B, ENSG00000250222, TRIM41, TRIM52, ENSG00000248275, GMDS, GMDS-DT, ENSG00000232999, LINC01011, RIPK1, BPHL, TUBB2B, AL136309.4, ECI2, CDYL-AS1, FARS2, LYRM4, HIVEP1, DEK, LNC-LBCS, TDP2,
ACOT13, H2BC8, ZKSCAN8, VARS2, TAF11, ANKS1A, ZNF76, BTBD9, ENSG00000124593, FRS3, PRICKLE4, MAD2L1BP, NFKBIE, ZNF451, PRIM2, CGAS, HMGN3, ORC3, RARS2, WASF1, CDC40, CDK19, DSE, RWDD1, ENSG00000289304,
HEY2, HEY2-AS1, AKAP7, HBS1L, LOC124901405, PEX7, PLAGL1, FBXO30, EPM2A-DT, LRP11, RAET1K, AKAP12, SNX9, SYNJ2, MIR3939, WDR27, C6orf120, ENSG00000285733, ADAP1, SDK1, ACTB, FAM220A, SMIM10L3, AHR, LOC101927609,
ENSG00000283321, OSBPL3, ENSG00000290106, HOTAIRM1, ENSG00000276528, HOXA4, MINDY4, DPY19L1, H2AZ2, GRB10, VOPP1, CCT6A, PSPH, ENSG00000289015, ENSG00000291153, PMS2P4, LIMK1, TMEM120A, YWHAG, ADAM22, CFAP69, ENSG00000289836, TECPR1, SRRT, DPY19L2P2,
ATXN7L1, BCAP29, AC004839.2, ENSG00000275359, ENSG00000277583, ST7-AS1, ENSG00000273596, ENSG00000288635, CPED1, IMPDH1, CALD1, KIAA1549, KMT2C, ERICH1, MCPH1, MCPH1-DT, MSRA, AC034111.2, SH2D4A, SORBS3, PDLIM2, TNFRSF10B-AS1, TNFRSF10B, EBF2, PTK2B,
EPHX2, PBK, LOC100130612, AC044849.1, ENSG00000271938, ENSG00000289603, THAP1, ENSG00000286837, PDE7A, HEY1, TPD52, ZFAND1, WWP1, CPQ, RNF19A, ENSG00000253395, RRM2B, ENSG00000246263, ENSG00000253582, RNF139-DT, RNF139, LRATD2, ASAP1, KHDRBS3, AC040914.1,
DENND3, SLC45A4, CPSF1, AC233992.3, KIFC2, ZNF517, COMMD5, RFX3, ENSG00000288963, RIC1, CNTLN, FOCAD, ACO1, TOPORS, ENSG00000288684, B4GALT1-AS1, TPM2, GNE, RNF38, MELK, ZBTB5, NMRK1, OSTF1, TLE1, NAA35,
ZNF484, LOC101927993, PCAT7, ERCC6L2-AS1, ERCC6L2, NANS, PGAP4, UGCG, FKBP15, SLC31A1, AL138895.1, NDUFA8, MORN5, RC3H2, SCAI, ANGPTL2, TOR2A, EEIG1, BBLN, ENSG00000234705, IER5L, NUP214, CACFD1, BRD3OS, PPP1R26,
CAMSAP1, ENSG00000238058, TMEM250, CARD9, ENSG00000289701, RABL6, CCDC183-AS1, SAPCD2, NELFB, BX255925.1, AKAP17A, CLCN4, MOSPD2, FANCB, REPS2, SMS, ACOT9, ZFX, ZFX-AS1, AL592164.2, KDM6A, CDK16, ZNF81, EBP, ENSG00000286268,
CCDC120, PLP2, ENSG00000230216, ENSG00000286181, ENSG00000290184, USP27X-DT, USP27X, VCF2, AMER1, AL356317.2, CITED1, GLA, HNRNPH2, NXT2, IL13RA1, SLC25A5, SLC25A5-AS1, ENOX2, STK26, PHF6, RTL8A, ENSG00000291054, TMEM185A, SAMD11, KLHL17,
DVL1, VWA1, FNDC10, ENSG00000286989, AL691432.2, PRKCZ-DT, MEGF6, LNCTAM34A, MIR34AHG, EXOSC10, ENSG00000230337, MTOR, KIAA2013, TNFRSF8, ENSG00000288927, LOC124903852, ZBTB17, ENSG00000291077, ENSG00000186301, ELOA, RSRP1, AL031432.3, SFN, RNF19B, ZNF362,
AL596257.1, KCNQ4, ENSG00000204060, AL139289.3, ENSG00000236200, TMEM69, KLHL27, ENSG00000290102, ORC1, PRPF38A, IFT25, LRRC42, MRPL37, CYB5R5, OMA1, AL035411.3, JUN, ENSG00000290013, TM2D1, DNAJC6, ST6GALNAC3, ENSG00000233008, ENSG00000289881, DDAH1, ZNF644,
TGFBR3, SLC44A3-AS1, PTBP2, SLC35A3, AC118553.1, ENSG00000283761, GPSM2, TAF13, KCNC4-DT, KCNC4, MOV10, VANGL1, SLC22A15, MAN1A2, NBPF20, HJV, BCL9, VPS45, ENSG00000285184, AL590133.1, CERS2, TUFT1, AL365436.2, S100A10, S100A16,
ILF2, MTX1, MEF2D, NTRK1, DCAF8, DCAF8-DT, UCK2, ATP1B1, MRPS14, COP1, ENSG00000236021, RALGPS2, LHX4, ENSG00000289589, IER5, BTG2, BTG2-DT, ENSG00000288934, PPP1R15B, SLC45A3, ATF3, VASH2, EPRS1, MTARC1, HLX,
HLX-AS1, ENSG00000289142, ENSG00000272562, RNF187, ENSG00000279306, NUP133, ENSG00000223635, AL160408.2, LNCATV, FH, ADSS2, AL451007.2, C1orf202, ZNF672, ZMYND11, KLF6, ECHDC3, PROSER2, SEPHS1, ENSG00000289585, FAM107B, STAM, STAM-DT, ARMC3, AL160291.1,
RAB18, PARD3, MIR4683, ENSG00000287528, TMEM273, FAM13C, RHOBTB1, LOC107984236, HK1, FAM241B, ASCC1, ANAPC16, ZMIZ1-AS1, WAPL, WAPL-DT, ENSG00000271880, ENSG00000272734, AL136982.7, MINPP1, ENSG00000286445, PCGF5, HECTD2, EXOC6, TBC1D12, LCOR,
HOGA1, ENSG00000249967, DNMBP, NDUFB8, ENSG00000255339, HPS6, FBXL15, SFR1, HSPA12A, CHST15, UROS, PTPRE, LRRC27, AL592071.1, RIC8A, CD151, ENSG00000287935, SLC67A1, FHIP1B, CNGA4, SMPD1, ADM, TMEM86A, CD59, LOC101929918,
CD44, CD44-DT, LINC02716, DTX4, PATL1, MTA2, ROM1, EML3, SNORD27, RPS6KA4, CDC42BPG, SYVN1, C11orf68, LOC124902694, AP001107.3, B4GAT1-DT, RCE1, AP001885.2, GLTC1, NDUFS8, TCIRG1, ALKBH8, RBM7, C11orf71, ENSG00000255663,
ENSG00000254678, KMT2A, ESAM-AS1, CDON, APLP2, DCP1B, AC005342.1, FOXM1, RHNO1, PLEKHG6, ENSG00000269968, ATN1, NECAP1, ENSG00000279865, MANSC1, CDKN1B, GPRC5A, GPRC5D-AS1, FAM234B, ITPR2, FAR2, PKP2, TMEM117, AMIGO2, RPAP3,
ENSG00000257433, VDR, AC121338.2, WNT10B, DDN-AS1, TMBIM6, CERS5, AAAS, CALCOCO1, HOXC9, HOXC-AS1, ENSG00000289854, MYL6B, GLI1, OS9, TSFM, MIRLET7I, LINC01465, DPY19L2, ENSG00000255866, TMBIM4, RAP1B, ENSG00000289173, CSRP2, ENSG00000139323,
POC1B-GALNT4, CDK17, AC010205.1, MIR4496, ARPC3, RPL6, LINC00173, COX6A1, ENSG00000111780, C12orf43, SETD1B, CFAP251, BCL7A, ATP6V0A2, CCDC92, ZNF664, ENSG00000274874, BRI3BP, PGAM5, LATS2, N4BP2L1, PDS5B, EXOSC8, COG6, ENSG00000289878,
TGDS, FARP1, ABHD13, NAXD, NAXD-AS1, PCID2, RASA3, OXA1L, OXA1L-DT, THTPA, DHRS4-AS1, CARMIL3, PCK2, EGLN3, SPTSSA, BRMS1L, AL162311.3, TTC6, NIN, TRIM9, FERMT2, AL352979.4, PELI2, AL138995.1, ACTR10,
PSMA3, ACTN1, SLC39A9, FLVCR2, GSTZ1, ISM2, CLMN, LINC02292, SYNE3-AS1, WARS1, WDR25, BEGAIN, CDC42BPB, ENSG00000289207, TNFAIP2, KLC1, TEDC1, UBE3A, TJP1, LOC105370759, CHST14, SNAP23, CCNDBP1, AC068724.1, LOC124903478,
AC025580.3, SLC30A4, ENSG00000179362, EID1, USP8, TCF12, SLTM, FAM81A, TPM1, AC007950.2, TRIP4, PDCD7, MIR4512, SKOR1-AS1, PIAS1, ENSG00000245750, LOC101929408, FBXO22, LINGO1, IDH3A, CTSH, ST20-MTHFS, ENSG00000288604, STARD5, LOC105370921,
MEX3B, AP3B2, BTBD1, MIR4515, ENSG00000291159, KLHL25, ENSG00000259685, GDPGP1, CIB1, ENSG00000284626, UNC45A, TARS3, AXIN1, MRPL28, AL023881.1, RAB40C, RPUSD1, CHTF18, SSTR5, SSTR5-AS1, ENSG00000260702, BAIAP3, MSRB1, NPW, E4F1,
LOC101929566, PAQR4, CLDN9, TFAP4, ENSG00000285952, EEF2KMT, CARHSP1-DT, USP7, ATF7IP2, MIR193B, ABCC1, CDR2-DT, ENSG00000280400, ENSG00000262587, LCMT1P1, SBK1, LOC124903670, ATP2A1, ATP2A1-AS1, TMEM219, LOC112694756, PPP4C, FBXL19, NUP93, PLLP,
CNOT1, BEAN1, CES4A, RIPOR1, ST3GAL2, COG4, SF3B3, ENSG00000260156, PHLPP2, DHODH, ENSG00000287194, CMIP, MBTPS1, ENSG00000260018, COTL1, CLMB, MTHFSD, FLJ30679, CPNE7, SPATA2L, DBNDD1, LIAT1, LOC105371430, MIR22HG, EMC6,
TAX1BP3, ENSG00000229782, AC118754.2, ZMYND15, PSMB6, PFN1, ZNF594, ZNF594-DT, CNTROB, TRAPPC1, HES7, VAMP2, ENSG00000263620, STX8, COX10, COX10-DT, AC104024.3, RAI1, ALKBH5, NLK, ALDOC, ERAL1, TAOK1, AC068025.1, MIR4523,
ABHD15, GIT1, CPD, MIR4733HG, RAB11FIP4, ENSG00000264300, LNCMB1, MYO1D, MYO1D-DT, CCT6B, ZNF830, AP2B1, ZNHIT3, LASP1, CACNB1, PNMT, FKBP10, KLHL11, ATP6V0A1, TUBG1, RETREG3, PTGES3L-AARSD1, RUNDC1, PTGES3L, RND2,
LOC124904138, ENSG00000279602, ARL4D, DUSP3, MPP3, GJC1, ENSG00000291209, RAD51C, TEX14, IGBP1C, GDPD1, AC025048.7, LOC100996660, APPBP2, ENSG00000259349, TACO1, STRADA, SMURF2, PRKCA, HELZ, ENSG00000266473, ENSG00000227036, RPL38, RAB37, NHERF1,
ENSG00000266036, MIR3615, ARMC7, CASKIN2, SYNGR2, ENSG00000267432, CANT1, RNF213, ENSG00000290024, ENSG00000289182, NPLOC4, TSPAN10, RAC3, DUS1L, SECTM1, WDR45B, ENSG00000279613, FN3K, TYMS, ENSG00000176912, GNAL, ENSG00000289550, SPIRE1, CEP192, MIB1,
LOC112268208, GAREM1, ZNF24, EPG5, SMAD7, ACAA2, SCARNA17, ENSG00000267322, ENSG00000252139, TCF4, NARS1, NEDD4L, LMAN1, RELCH, PIGN, RTTN, LOC105372180, ATP9B, TPGS1, ENSG00000266933, ENSG00000279753, CBARP, ENSG00000267778, GAMT, REEP6

Transcription factor: MAX (MYC associated transcriptional regulator X)
